GO term: negative regulation of meiotic nuclear division
Species: Homo sapiens
Database: Gene Ontology annotations
Description: Any process that stops, prevents, or reduces the frequency, rate or extent of meiosis.
Identifier: GO:0045835
Synonyms: down regulation of meiosis; down-regulation of meiosis; downregulation of meiosis; negative regulation of meiosis
Parent terms: is a negative regulation of cell cycle process; is a regulation of meiotic nuclear division; is a negative regulation of meiotic cell cycle; is a negative regulation of nuclear division
Regulates: negatively regulates meiotic nuclear division
Child terms with annotated genes: meiotic recombination checkpoint signaling (4)
Aspect: biological process
Evidence codes: IBA biological aspect of ancestor; IEA electronic annotation; ISS sequence or structural similarity

Genes annotated directly (4):
- DMRT1 (doublesex and mab-3 related transcription factor 1): involved in, ISS; IEA
- FBXO43 (F-box protein 43): involved in, IEA; IBA
- FBXO5 (F-box protein 5): involved in, IEA; IBA
- NANOS2 (nanos C2HC-type zinc finger 2): involved in, ISS; IEA

Further genes annotated to more specific terms (4):
- HORMAD1 (HORMA domain containing 1)
- HORMAD2 (HORMA domain containing 2)
- RAD1 (RAD1 checkpoint DNA exonuclease)
- TRIP13 (thyroid hormone receptor interactor 13)
